establishment of mitotic spindle localization
Drosophila melanogaster, Gene Ontology annotations

The cell cycle process in which the directed movement of the mitotic spindle to a specific location in the cell occurs.

Identifier: GO:0040001
Synonyms: establishment of mitotic spindle localisation; mitotic spindle positioning; mitotic spindle positioning or orientation; spindle positioning involved in mitotic cell cycle
Parent terms: is a establishment of spindle localization; is a microtubule cytoskeleton organization involved in mitosis
Child terms with annotated genes: establishment of mitotic spindle orientation (23)
Aspect: biological process
Evidence codes: IBA biological aspect of ancestor; IEA electronic annotation; IMP mutant phenotype; TAS traceable author statement

Genes annotated directly (9):
- ric8a (ric8a): involved in, IMP PMID:16228010
- CG42399 (uncharacterized protein): involved in, IBA
- Eb1 (Eb1): involved in, TAS PMID:12867052
- Dhc64C (Dynein heavy chain 64C): involved in, TAS PMID:12517708
- chb (chromosome bows): involved in, IMP PMID:12538517; IBA
- Mink (Mitotic spindle and nuclear protein): involved in, IEA; IBA
- insc (inscuteable): involved in, IMP PMID:10620800; IMP PMID:8779714
- jar (jaguar): involved in, IMP PMID:12586070
- asl (asterless): involved in, IBA

Further genes annotated to more specific terms (23):
ana2 dsh mud ctp cno aPKC Slik htt nudE pins wake cv-c DCTN1-p150 asp dlg1 Lis-1 Ran Arl2 p47 CG42383 Dred l(2)gl msps
